Rhodococcus erythropolis PR4: curated Gene Ontology annotations
Source: UniProt-GOA
Evidence codes: EXP inferred from experiment; IDA direct assay

encapsulin nanocompartment (cellular component, GO:0140737)
- RER_59910 (Dye-decolorizing peroxidase): located in, IDA PMID:24981030
- enc (Type 1 encapsulin shell protein): located in, IDA PMID:24981030

deoxyribose-phosphate aldolase activity (molecular function, GO:0004139)
- deoC (Deoxyribose-phosphate aldolase): enables, EXP PMID:22222309
